voltage-gated calcium channel complex
Drosophila melanogaster, Gene Ontology annotations

A protein complex that forms a transmembrane channel through which calcium ions may pass in response to changes in membrane potential.

Identifier: GO:0005891
Synonyms: voltage gated calcium channel complex; voltage-dependent calcium channel complex; voltage-sensitive calcium channel complex
Parent terms: is a calcium channel complex; is a plasma membrane protein complex
Aspect: cellular component
Evidence codes: IBA biological aspect of ancestor; IEA electronic annotation; IGI genetic interaction; NAS non-traceable author statement; TAS traceable author statement

Genes annotated directly (4):
- Ca-beta (Ca2+-channel-protein-beta-subunit): part of, TAS PMID:23722427; IEA; IBA
- Ca-alpha1D (Ca[2+]-channel protein alpha[[1]] subunit D): part of, NAS PMID:10798390; NAS PMID:11208535; IGI with cac PMID:23722427; IEA; 1 more
- cac (cacophony): part of, NAS PMID:10798390; NAS PMID:11208535; IGI with Ca-alpha1D PMID:23722427; IEA; 1 more
- Ca-alpha1T (Ca[2+]-channel protein alpha[[1]] subunit T): part of, IEA

Genes annotated directly: part of, IBA (4):
CG16868, stol, stj, Ca-Ma2d
